Relations of Homo sapiens FMO1 in curated interaction databases, through Pathway Commons

FMO1 interacts with ARNT (BioGRID) [PMID 18949049]; BET1 (HPRD) [PMID 9094723]; CREB3 (IntAct/BioGRID) [PMID 25910212]; FMO4 (BioGRID) [PMID 33961781]; GOSR1 (HPRD) [PMID 9094723]; GOSR2 (HPRD) [PMID 9094723]; GPRC5C (BioGRID) [PMID 33961781]; GRINA (IntAct/BioGRID) [PMID 32296183]; LDHC (BioGRID) [PMID 33961781]; LEPROTL1 (IntAct/BioGRID) [PMID 32296183]; MFSD14B (IntAct/BioGRID) [PMID 32296183]; PARP1 (IntAct) [PMID 16490787]; REEP4 (IntAct/BioGRID) [PMID 32296183]; SASH3 (HPRD) [PMID 9094723]; SEC22B (HPRD) [PMID 9094723]; SLC10A6 (IntAct/BioGRID) [PMID 32296183]; STX5 (HPRD) [PMID 9094723]; TLN1 (IntAct/BioGRID) [PMID 35044719]; XRCC5 (IntAct) [PMID 16490787]; XRCC6 (IntAct) [PMID 16490787].